Organism: Macaca mulatta
Source: Gene Ontology annotations
Aspect: biological process
Further genes annotated only to more specific terms: 1045
Evidence codes: IBA biological aspect of ancestor; IEA electronic annotation

Genes annotated directly: involved in, IBA (34):
- ANKRD11 (ankyrin repeat domain containing 11)
- ARMC5 (armadillo repeat containing 5)
- ATOH8 (atonal bHLH transcription factor 8)
- FOXA1 (forkhead box A1)
- FOXA2 (forkhead box A2)
- FOXA3 (forkhead box A3)
- FOXB1 (forkhead box B1)
- FOXB2 (forkhead box B2)
- FOXC1 (forkhead box C1)
- FOXC2 (forkhead box C2)
- FOXD1 (forkhead box D1)
- FOXD2 (forkhead box D2)
- FOXD3 (forkhead box D3)
- FOXE1 (forkhead box E1)
- FOXE3 (forkhead box E3)
- FOXI1 (forkhead box I1)
- FOXI2 (forkhead box I2)
- FOXI3 (forkhead box I3)
- FOXL2 (forkhead box L2)
- FOXQ1 (forkhead box Q1)
- FOXS1 (forkhead box S1)
- LOC698459 (forkhead box protein D4-like 1)
- LOC702793
- PITX1 (paired like homeodomain 1)
- PITX2 (paired like homeodomain 2)
- PITX3 (paired like homeodomain 3)
- SMAD1 (SMAD family member 1)
- SMAD2 (SMAD family member 2)
- SMAD3 (SMAD family member 3)
- SMAD4 (SMAD family member 4)
- SMAD5 (SMAD family member 5)
- SMAD6 (SMAD family member 6)
- SMAD7 (SMAD family member 7)
- SMAD9 (SMAD family member 9)

Genes annotated directly: involved in, IEA (48):
- ZFPM2 (zinc finger protein, FOG family member 2)
- HEYL (hes related family bHLH transcription factor with YRPW motif like)
- GLI2 (GLI family zinc finger 2)
- HOXA1 (homeobox A1)
- DCHS2 (dachsous cadherin-related 2)
- PLXND1 (plexin D1)
- PLXNA2 (plexin A2)
- DCHS1 (dachsous cadherin-related 1)
- FGF3 (fibroblast growth factor 3)
- MMP14 (matrix metallopeptidase 14)
- GATA3 (GATA binding protein 3)
- LRRK2 (leucine rich repeat kinase 2)
- GLI3 (GLI family zinc finger 3)
- GATA2 (GATA binding protein 2)
- LHX1 (LIM homeobox 1)
- STK4 (serine/threonine kinase 4)
- PRKX (protein kinase, X-linked)
- GLI1 (GLI family zinc finger 1)
- PAX6 (paired box 6)
- ILK (integrin linked kinase)
- WNT3 (Wnt family member 3)
- KLHL12 (kelch like family member 12)
- GATA5 (GATA binding protein 5)
- SCML2 (Scm polycomb group protein like 2)
- HEY2 (hes related family bHLH transcription factor with YRPW motif 2)
- RAB23 (RAB23, member RAS oncogene family)
- GATA1 (GATA binding protein 1)
- ITGB8 (integrin subunit beta 8)
- TTC8 (tetratricopeptide repeat domain 8)
- FSCN2 (fascin actin-bundling protein 2, retinal)
- GATA6 (GATA binding protein 6)
- CDC42 (cell division cycle 42)
- PAX7 (paired box 7)
- COL6A1 (collagen type VI alpha 1 chain)
- TBX1 (T-box transcription factor 1)
- CSF1R (colony stimulating factor 1 receptor)
- TBX6 (T-box transcription factor 6)
- GATA4 (GATA binding protein 4)
- HEY1 (hes related family bHLH transcription factor with YRPW motif 1)
- BSG (basigin)
- FAT1 (FAT atypical cadherin 1)
- ZFPM1 (zinc finger protein, FOG family member 1)
- PTPRJ (protein tyrosine phosphatase receptor type J)
- PAX3 (paired box 3)
- ECE1 (endothelin converting enzyme 1)
- TBX10 (T-box transcription factor 10)
- LOC106992273 (cAMP-dependent protein kinase catalytic subunit PRKX)
- NOTCH3 (notch receptor 3)

GO term: anatomical structure morphogenesis
The process in which anatomical structures are generated and organized. Morphogenesis pertains to the creation of form.
Identifier: GO:0009653
Synonyms: anatomical structure organization; morphogenesis
Parent terms: is a developmental process; part of anatomical structure development
Child terms with annotated genes: cell morphogenesis (365); morphogenesis of a branching structure (41); lymphangiogenesis (9); lens morphogenesis in camera-type eye (9); cardiogenic plate morphogenesis (1); membranous septum morphogenesis (5); outflow tract morphogenesis (48); endocardium morphogenesis (3); heart valve morphogenesis (37); cardiac chamber morphogenesis (71); establishment of tissue polarity (5); hindgut morphogenesis (1); post-embryonic animal morphogenesis (1); animal organ morphogenesis (380); body morphogenesis (18); central nervous system morphogenesis (4); hindbrain morphogenesis (15); cerebellum morphogenesis (15); rhombomere morphogenesis (1); cranial nerve morphogenesis (12); cerebellar granular layer morphogenesis (5); cerebellar molecular layer morphogenesis (2); cerebellar Purkinje cell layer morphogenesis (6); cerebellar cortex morphogenesis (13); hair follicle morphogenesis (11); appendage morphogenesis (43); tube morphogenesis (283); ascending aorta morphogenesis (4); foramen ovale closure (1); limb joint morphogenesis (3); lymph vessel morphogenesis (11); umbilical cord morphogenesis (1); post-anal tail morphogenesis (2); anatomical structure arrangement (8); establishment of anatomical structure orientation (1); embryonic morphogenesis (224); anatomical structure formation involved in morphogenesis (447); tissue morphogenesis (254); forebrain morphogenesis (2); cell projection morphogenesis (278); anatomical structure regression (6); retina morphogenesis in camera-type eye (29); head morphogenesis (16); face morphogenesis (13); cardiac septum morphogenesis (42); developmental growth involved in morphogenesis (46); apoptotic process involved in morphogenesis (2); prostate gland stromal morphogenesis (1); iris morphogenesis (5); ciliary body morphogenesis (1); fungiform papilla morphogenesis (3); retina vasculature morphogenesis in camera-type eye (4); cerebellum vasculature morphogenesis (1); trabecula morphogenesis (20); renal system vasculature morphogenesis (6); kidney vasculature morphogenesis (6); ectodermal placode morphogenesis (5); nephron morphogenesis (31); comma-shaped body morphogenesis (4); S-shaped body morphogenesis (6)
